# phosphatidylinositol acyl-chain remodeling

Organism: Danio rerio
Source: Gene Ontology annotations
Aspect: biological process
Evidence codes: IBA biological aspect of ancestor; ISS sequence or structural similarity

Remodeling the acyl chains of phosphatidylinositol, through sequential deacylation and re-acylation reactions, to generate phosphatidylinositol containing different types of fatty acid acyl chains.

Genes annotated directly (3):
- agpat5 (1-acylglycerol-3-phosphate O-acyltransferase 5 (lysophosphatidic acid acyltransferase, epsilon)): involved in, IBA
- lclat1 (lysocardiolipin acyltransferase 1): involved in, IBA
- mboat7 (membrane bound O-acyltransferase domain containing 7): involved in, ISS

Identifier: GO:0036149
Synonyms: phosphatidylinositol acyl-chain remodelling
Parent terms: is a phosphatidylinositol metabolic process
